histone H4 methyltransferase activity
Gallus gallus, Gene Ontology annotations

Catalysis of the reaction: Catalysis of the reaction: S-adenosyl-L-methionine + a histone H4 = S-adenosyl-L-homocysteine + a methylated histone H4. Histone methylation generally occurs on either an arginine or a lysine residue.

Identifier: GO:0140939
Synonyms: histone H4 methylase activity; histone H4 methylation
Parent terms: is a histone methyltransferase activity
Child terms with annotated genes: histone H4K20 methyltransferase activity (6); histone H4R3 methyltransferase activity (3); histone H4K12 methyltransferase activity (1)
Aspect: molecular function
Evidence codes: IEA electronic annotation; ISS sequence or structural similarity

Genes annotated directly (3):
- PRMT1 (protein arginine methyltransferase 1): enables, IEA
- PRMT7 (protein arginine methyltransferase 7): enables, IEA; ISS
- SMYD3 (SET and MYND domain containing 3): enables, IEA

Further genes annotated to more specific terms (9):
KMT5A, PRMT5, PRDM6, SMYD5, KMT5B, TP53BP1, SETD4, N6AMT1, PRMT3
